Cell type: Fibroblast, Blood
Species: Mus musculus
Database: CellMarker 2.0
Cell Ontology: CL:0000057
Papers: Heterogeneity in old fibroblasts is linked to variability in reprogramming and wound healing. Nature 2019 (PMID 31645721)
Tissue: Blood
Condition: normal

Marker genes (2):
- PDGFRα: experiment (PMID 31645721)
- Thy1 (thymus cell antigen 1, theta): experiment (PMID 31645721)
